steroid hydroxylase activity
Homo sapiens, miEAA, miRPathDB GO Molecular function mature

microRNAs (1):
hsa-miR-3191-5p
